# immunological synapse (GO:0001772)

Organism: Homo sapiens
Source: miEAA, GO Annotations indirect mature

microRNAs (616):
hsa-let-7a-5p, hsa-let-7b-5p, hsa-let-7f-2-3p, hsa-let-7f-5p, hsa-miR-1-3p, hsa-miR-101-3p, hsa-miR-101-5p, hsa-miR-106a-5p, hsa-miR-106b-5p, hsa-miR-10a-5p, hsa-miR-1180-3p, hsa-miR-1180-5p, hsa-miR-1183, hsa-miR-1185-1-3p, hsa-miR-1185-2-3p, hsa-miR-1193, hsa-miR-1207-5p, hsa-miR-1224-3p, hsa-miR-1224-5p, hsa-miR-1226-3p, hsa-miR-1226-5p, hsa-miR-1228-3p, hsa-miR-122b-5p, hsa-miR-1233-5p, hsa-miR-1234-3p,
hsa-miR-124-3p, hsa-miR-124-5p, hsa-miR-1246, hsa-miR-1250-3p, hsa-miR-1257, hsa-miR-125a-3p, hsa-miR-125a-5p, hsa-miR-125b-2-3p, hsa-miR-125b-5p, hsa-miR-1260b, hsa-miR-1265, hsa-miR-1266-5p, hsa-miR-1273h-5p, hsa-miR-1277-5p, hsa-miR-128-3p, hsa-miR-129-1-3p, hsa-miR-129-2-3p, hsa-miR-1294, hsa-miR-1296-5p, hsa-miR-1297, hsa-miR-1303, hsa-miR-1304-5p, hsa-miR-1305, hsa-miR-130a-5p, hsa-miR-130b-5p,
hsa-miR-138-2-3p, hsa-miR-141-5p, hsa-miR-142-3p, hsa-miR-143-5p, hsa-miR-145-5p, hsa-miR-148a-3p, hsa-miR-148a-5p, hsa-miR-148b-3p, hsa-miR-148b-5p, hsa-miR-149-3p, hsa-miR-149-5p, hsa-miR-150-5p, hsa-miR-152-3p, hsa-miR-153-5p, hsa-miR-1539, hsa-miR-155-5p, hsa-miR-15a-3p, hsa-miR-15a-5p, hsa-miR-15b-3p, hsa-miR-15b-5p, hsa-miR-16-5p, hsa-miR-17-5p, hsa-miR-181a-5p, hsa-miR-181b-5p, hsa-miR-181c-5p,
hsa-miR-181d-5p, hsa-miR-1825, hsa-miR-1827, hsa-miR-183-5p, hsa-miR-184, hsa-miR-185-3p, hsa-miR-186-3p, hsa-miR-186-5p, hsa-miR-187-3p, hsa-miR-18a-3p, hsa-miR-18a-5p, hsa-miR-1908-5p, hsa-miR-190a-3p, hsa-miR-190a-5p, hsa-miR-190b-5p, hsa-miR-1910-3p, hsa-miR-1913, hsa-miR-192-3p, hsa-miR-192-5p, hsa-miR-193b-3p, hsa-miR-195-5p, hsa-miR-196a-3p, hsa-miR-197-3p, hsa-miR-199a-5p, hsa-miR-199b-5p,
hsa-miR-19a-3p, hsa-miR-19b-3p, hsa-miR-203a-3p, hsa-miR-204-5p, hsa-miR-205-3p, hsa-miR-205-5p, hsa-miR-20a-5p, hsa-miR-20b-5p, hsa-miR-21-5p, hsa-miR-211-5p, hsa-miR-2114-5p, hsa-miR-2115-5p, hsa-miR-2116-3p, hsa-miR-2117, hsa-miR-214-3p, hsa-miR-214-5p, hsa-miR-215-5p, hsa-miR-216a-3p, hsa-miR-216b-3p, hsa-miR-216b-5p, hsa-miR-218-5p, hsa-miR-22-5p, hsa-miR-221-3p, hsa-miR-222-3p, hsa-miR-224-5p,
hsa-miR-2276-5p, hsa-miR-2278, hsa-miR-23a-3p, hsa-miR-23b-3p, hsa-miR-23c, hsa-miR-24-1-5p, hsa-miR-24-2-5p, hsa-miR-24-3p, hsa-miR-2467-3p, hsa-miR-25-3p, hsa-miR-26a-1-3p, hsa-miR-26a-2-3p, hsa-miR-26a-5p, hsa-miR-26b-3p, hsa-miR-26b-5p, hsa-miR-27a-3p, hsa-miR-27a-5p, hsa-miR-27b-3p, hsa-miR-27b-5p, hsa-miR-28-3p, hsa-miR-28-5p, hsa-miR-296-5p, hsa-miR-299-3p, hsa-miR-29a-3p, hsa-miR-29b-3p,
hsa-miR-29c-3p, hsa-miR-302a-3p, hsa-miR-302b-3p, hsa-miR-302c-3p, hsa-miR-302d-3p, hsa-miR-302e, hsa-miR-3074-3p, hsa-miR-3074-5p, hsa-miR-30a-3p, hsa-miR-30a-5p, hsa-miR-30b-3p, hsa-miR-30b-5p, hsa-miR-30c-1-3p, hsa-miR-30c-2-3p, hsa-miR-30c-5p, hsa-miR-30d-3p, hsa-miR-30d-5p, hsa-miR-30e-3p, hsa-miR-30e-5p, hsa-miR-31-5p, hsa-miR-3122, hsa-miR-3126-5p, hsa-miR-3127-3p, hsa-miR-3127-5p, hsa-miR-3130-3p,
hsa-miR-3133, hsa-miR-3136-3p, hsa-miR-3139, hsa-miR-3148, hsa-miR-3149, hsa-miR-3152-3p, hsa-miR-3155a, hsa-miR-3155b, hsa-miR-3158-3p, hsa-miR-3163, hsa-miR-3173-5p, hsa-miR-3178, hsa-miR-3183, hsa-miR-3190-5p, hsa-miR-3193, hsa-miR-3194-3p, hsa-miR-32-5p, hsa-miR-320a-3p, hsa-miR-323a-3p, hsa-miR-323a-5p, hsa-miR-324-3p, hsa-miR-328-3p, hsa-miR-331-3p, hsa-miR-335-3p, hsa-miR-335-5p,
hsa-miR-338-3p, hsa-miR-33b-3p, hsa-miR-340-3p, hsa-miR-34a-5p, hsa-miR-34c-5p, hsa-miR-3606-3p, hsa-miR-3609, hsa-miR-361-5p, hsa-miR-3616-3p, hsa-miR-3616-5p, hsa-miR-3617-3p, hsa-miR-3619-5p, hsa-miR-3622b-5p, hsa-miR-3646, hsa-miR-3650, hsa-miR-3658, hsa-miR-3660, hsa-miR-3662, hsa-miR-3663-5p, hsa-miR-3664-3p, hsa-miR-3670, hsa-miR-3677-5p, hsa-miR-3681-3p, hsa-miR-3688-5p, hsa-miR-3689a-3p,
hsa-miR-3689b-3p, hsa-miR-3689c, hsa-miR-370-5p, hsa-miR-372-3p, hsa-miR-373-3p, hsa-miR-374a-3p, hsa-miR-374a-5p, hsa-miR-374b-5p, hsa-miR-376a-2-5p, hsa-miR-376a-5p, hsa-miR-377-3p, hsa-miR-377-5p, hsa-miR-378g, hsa-miR-382-3p, hsa-miR-3912-3p, hsa-miR-3912-5p, hsa-miR-3913-5p, hsa-miR-3915, hsa-miR-3925-3p, hsa-miR-3928-3p, hsa-miR-3929, hsa-miR-3934-5p, hsa-miR-3937, hsa-miR-3944-5p, hsa-miR-3960,
hsa-miR-3978, hsa-miR-410-3p, hsa-miR-421, hsa-miR-423-3p, hsa-miR-423-5p, hsa-miR-424-3p, hsa-miR-424-5p, hsa-miR-425-3p, hsa-miR-4257, hsa-miR-4265, hsa-miR-4266, hsa-miR-4267, hsa-miR-4277, hsa-miR-4280, hsa-miR-4282, hsa-miR-4284, hsa-miR-4287, hsa-miR-4290, hsa-miR-4291, hsa-miR-4292, hsa-miR-4294, hsa-miR-4296, hsa-miR-431-5p, hsa-miR-4310, hsa-miR-4315,
hsa-miR-4316, hsa-miR-4320, hsa-miR-4322, hsa-miR-4328, hsa-miR-4329, hsa-miR-4428, hsa-miR-4432, hsa-miR-4435, hsa-miR-4436a, hsa-miR-4436b-5p, hsa-miR-4438, hsa-miR-4446-5p, hsa-miR-4453, hsa-miR-4454, hsa-miR-4457, hsa-miR-4465, hsa-miR-4468, hsa-miR-4469, hsa-miR-4477a, hsa-miR-4478, hsa-miR-4480, hsa-miR-4481, hsa-miR-4482-3p, hsa-miR-4492, hsa-miR-4493,
hsa-miR-4496, hsa-miR-4498, hsa-miR-449a, hsa-miR-449b-5p, hsa-miR-4506, hsa-miR-4508, hsa-miR-450a-1-3p, hsa-miR-4510, hsa-miR-4511, hsa-miR-4518, hsa-miR-4524a-3p, hsa-miR-4526, hsa-miR-4529-5p, hsa-miR-4538, hsa-miR-4539, hsa-miR-455-3p, hsa-miR-455-5p, hsa-miR-4634, hsa-miR-4645-5p, hsa-miR-4649-3p, hsa-miR-4665-3p, hsa-miR-4667-3p, hsa-miR-4670-3p, hsa-miR-4672, hsa-miR-4673,
hsa-miR-4677-3p, hsa-miR-4679, hsa-miR-4680-5p, hsa-miR-4684-5p, hsa-miR-4685-3p, hsa-miR-4685-5p, hsa-miR-4688, hsa-miR-4689, hsa-miR-4707-5p, hsa-miR-4713-5p, hsa-miR-4717-3p, hsa-miR-4721, hsa-miR-4722-5p, hsa-miR-4723-3p, hsa-miR-4728-5p, hsa-miR-4731-5p, hsa-miR-4733-3p, hsa-miR-4733-5p, hsa-miR-4745-5p, hsa-miR-4747-5p, hsa-miR-4753-3p, hsa-miR-4755-5p, hsa-miR-4766-5p, hsa-miR-4768-3p, hsa-miR-4776-3p,
hsa-miR-4789-5p, hsa-miR-4793-3p, hsa-miR-4799-5p, hsa-miR-4802-3p, hsa-miR-483-3p, hsa-miR-483-5p, hsa-miR-484, hsa-miR-485-5p, hsa-miR-486-3p, hsa-miR-490-3p, hsa-miR-494-3p, hsa-miR-495-3p, hsa-miR-498-5p, hsa-miR-4999-3p, hsa-miR-499a-5p, hsa-miR-5000-3p, hsa-miR-5001-5p, hsa-miR-5006-3p, hsa-miR-5007-5p, hsa-miR-5008-5p, hsa-miR-500a-3p, hsa-miR-5011-5p, hsa-miR-502-5p, hsa-miR-505-3p, hsa-miR-5088-3p,
hsa-miR-5089-3p, hsa-miR-5089-5p, hsa-miR-511-3p, hsa-miR-512-3p, hsa-miR-513a-3p, hsa-miR-513a-5p, hsa-miR-513b-5p, hsa-miR-513c-3p, hsa-miR-515-3p, hsa-miR-515-5p, hsa-miR-518a-5p, hsa-miR-5196-5p, hsa-miR-519d-3p, hsa-miR-519e-3p, hsa-miR-519e-5p, hsa-miR-520a-3p, hsa-miR-520a-5p, hsa-miR-520b-3p, hsa-miR-520c-3p, hsa-miR-520d-3p, hsa-miR-520e-3p, hsa-miR-520g-3p, hsa-miR-520h, hsa-miR-524-3p, hsa-miR-525-3p,
hsa-miR-525-5p, hsa-miR-526b-3p, hsa-miR-527, hsa-miR-532-3p, hsa-miR-543, hsa-miR-548ac, hsa-miR-548ae-3p, hsa-miR-548ah-3p, hsa-miR-548ah-5p, hsa-miR-548aj-3p, hsa-miR-548am-3p, hsa-miR-548aq-3p, hsa-miR-548au-3p, hsa-miR-548av-5p, hsa-miR-548aw, hsa-miR-548az-5p, hsa-miR-548bb-3p, hsa-miR-548c-3p, hsa-miR-548d-3p, hsa-miR-548h-3p, hsa-miR-548j-3p, hsa-miR-548k, hsa-miR-548n, hsa-miR-548t-5p, hsa-miR-548x-3p,
hsa-miR-548z, hsa-miR-552-3p, hsa-miR-552-5p, hsa-miR-5582-5p, hsa-miR-5584-3p, hsa-miR-5587-3p, hsa-miR-5587-5p, hsa-miR-5588-3p, hsa-miR-5589-5p, hsa-miR-561-5p, hsa-miR-5682, hsa-miR-5688, hsa-miR-5690, hsa-miR-5692a, hsa-miR-5696, hsa-miR-5697, hsa-miR-5702, hsa-miR-573, hsa-miR-579-3p, hsa-miR-580-5p, hsa-miR-582-5p, hsa-miR-592, hsa-miR-597-5p, hsa-miR-600, hsa-miR-605-3p,
hsa-miR-605-5p, hsa-miR-6068, hsa-miR-6078, hsa-miR-6079, hsa-miR-6083, hsa-miR-6084, hsa-miR-6086, hsa-miR-6124, hsa-miR-6126, hsa-miR-6127, hsa-miR-6129, hsa-miR-6130, hsa-miR-6131, hsa-miR-6132, hsa-miR-6133, hsa-miR-615-3p, hsa-miR-623, hsa-miR-627-3p, hsa-miR-642a-5p, hsa-miR-646, hsa-miR-647, hsa-miR-6499-3p, hsa-miR-6499-5p, hsa-miR-6501-3p, hsa-miR-6504-3p,
hsa-miR-6507-5p, hsa-miR-6510-5p, hsa-miR-6511a-3p, hsa-miR-6511a-5p, hsa-miR-6511b-3p, hsa-miR-6513-5p, hsa-miR-6516-3p, hsa-miR-6516-5p, hsa-miR-663a, hsa-miR-664b-3p, hsa-miR-665, hsa-miR-671-5p, hsa-miR-6719-3p, hsa-miR-6721-5p, hsa-miR-6730-3p, hsa-miR-6731-3p, hsa-miR-6733-3p, hsa-miR-6734-5p, hsa-miR-6741-3p, hsa-miR-6743-3p, hsa-miR-6743-5p, hsa-miR-6746-5p, hsa-miR-6748-3p, hsa-miR-6749-3p, hsa-miR-6751-5p,
hsa-miR-6752-3p, hsa-miR-6752-5p, hsa-miR-6755-3p, hsa-miR-6756-3p, hsa-miR-6757-5p, hsa-miR-6763-3p, hsa-miR-6768-5p, hsa-miR-6769b-3p, hsa-miR-6771-3p, hsa-miR-6771-5p, hsa-miR-6778-5p, hsa-miR-6779-3p, hsa-miR-6779-5p, hsa-miR-6780a-5p, hsa-miR-6783-5p, hsa-miR-6784-5p, hsa-miR-6785-3p, hsa-miR-6785-5p, hsa-miR-6787-5p, hsa-miR-6788-5p, hsa-miR-6789-3p, hsa-miR-6791-5p, hsa-miR-6793-3p, hsa-miR-6798-5p, hsa-miR-6799-3p,
hsa-miR-6799-5p, hsa-miR-6801-5p, hsa-miR-6803-5p, hsa-miR-6804-3p, hsa-miR-6807-5p, hsa-miR-6808-5p, hsa-miR-6809-3p, hsa-miR-6814-5p, hsa-miR-6817-3p, hsa-miR-6818-3p, hsa-miR-6818-5p, hsa-miR-6821-5p, hsa-miR-6827-3p, hsa-miR-6828-5p, hsa-miR-6832-3p, hsa-miR-6834-5p, hsa-miR-6835-5p, hsa-miR-6836-5p, hsa-miR-6837-5p, hsa-miR-6840-5p, hsa-miR-6842-3p, hsa-miR-6842-5p, hsa-miR-6843-3p, hsa-miR-6845-3p, hsa-miR-6846-3p,
hsa-miR-6847-3p, hsa-miR-6848-3p, hsa-miR-6849-3p, hsa-miR-6856-3p, hsa-miR-6858-5p, hsa-miR-6864-5p, hsa-miR-6865-3p, hsa-miR-6867-5p, hsa-miR-6871-3p, hsa-miR-6871-5p, hsa-miR-6872-3p, hsa-miR-6873-3p, hsa-miR-6874-3p, hsa-miR-6875-3p, hsa-miR-6875-5p, hsa-miR-6883-5p, hsa-miR-6884-5p, hsa-miR-6886-3p, hsa-miR-6892-3p, hsa-miR-6893-5p, hsa-miR-708-5p, hsa-miR-7106-3p, hsa-miR-7106-5p, hsa-miR-7107-5p, hsa-miR-7110-3p,
hsa-miR-7110-5p, hsa-miR-7113-5p, hsa-miR-7114-3p, hsa-miR-7151-3p, hsa-miR-7152-5p, hsa-miR-7155-3p, hsa-miR-7157-5p, hsa-miR-7160-5p, hsa-miR-744-5p, hsa-miR-7515, hsa-miR-760, hsa-miR-761, hsa-miR-762, hsa-miR-764, hsa-miR-766-3p, hsa-miR-769-3p, hsa-miR-7706, hsa-miR-7977, hsa-miR-8054, hsa-miR-8070, hsa-miR-8072, hsa-miR-8080, hsa-miR-8485, hsa-miR-877-3p, hsa-miR-887-5p,
hsa-miR-890, hsa-miR-891a-3p, hsa-miR-892c-5p, hsa-miR-9-3p, hsa-miR-9-5p, hsa-miR-922, hsa-miR-92a-3p, hsa-miR-92b-3p, hsa-miR-93-3p, hsa-miR-93-5p, hsa-miR-936, hsa-miR-938, hsa-miR-939-3p, hsa-miR-940, hsa-miR-96-5p, hsa-miR-98-5p
